Organism: Homo sapiens
Source: PTMsigDB
Category: kinase substrate sites from in vitro kinase-to-phosphosite screens

Substrates and sites (136):
- PPA2 (inorganic pyrophosphatase 2): S317
- NAV1 (neuron navigator 1): S1000; T1005
- GATAD2B (GATA zinc finger domain containing 2B): S135; T120
- CBR1 (carbonyl reductase 1): S56
- GAGE12F (G antigen 12F): T40
- ARHGDIA (Rho GDP dissociation inhibitor alpha): T160
- ZC3HC1 (zinc finger C3HC-type containing 1): S370
- SPAG7 (sperm associated antigen 7): S158
- PSMD12 (proteasome 26S subunit, non-ATPase 12): S315
- SRRM2 (serine/arginine repetitive matrix 2): S1320; S1326; S2272
- COPB2 (coat protein complex I subunit beta 2): T799
- TXNRD1 (thioredoxin reductase 1): T413
- PSMC5 (proteasome 26S subunit, ATPase 5): T101
- NAP1L1 (nucleosome assembly protein 1 like 1): T62
- TANC2 (tetratricopeptide repeat, ankyrin repeat and coiled-coil containing 2): S169
- PCBP1 (poly(rC) binding protein 1): S189; S190
- STMN1 (stathmin 1): S25
- RBX1 (ring-box 1): T9
- GLCCI1 (glucocorticoid induced 1): S352
- DCP1A (decapping mRNA 1A): S485; S487; T493
- MACF1 (microtubule actin crosslinking factor 1): S4136
- DBN1 (drebrin 1): T346
- SF1 (splicing factor 1): S80
- FUBP1 (far upstream element binding protein 1): S140
- BLVRB (biliverdin reductase B): S82
- SNAP23 (synaptosome associated protein 23): S110
- SCRIB (scribble planar cell polarity protein): S504
- CLTA (clathrin light chain A): S124
- NUP93 (nucleoporin 93): S430
- HSP90B1 (heat shock protein 90 beta family member 1): S552
- KPNA2 (karyopherin subunit alpha 2): S62
- RANBP2 (RAN binding protein 2): T1144
- KLC2 (kinesin light chain 2): S368
- RPS3 (ribosomal protein S3): T221
- TRIP13 (thyroid hormone receptor interactor 13): S18
- AKT1S1 (AKT1 substrate 1): S82
- PPA1 (inorganic pyrophosphatase 1): S250; T245
- RPS6KA3 (ribosomal protein S6 kinase A3): S715
- PSMF1 (proteasome inhibitor subunit 1): S152; S153
- ACTN4 (actinin alpha 4): T615
- PPFIBP1 (PPFIB scaffold protein 1): S846
- DYNC1H1 (dynein cytoplasmic 1 heavy chain 1): T3081
- MARCKS (myristoylated alanine rich protein kinase C substrate): S27
- PUM2 (pumilio RNA binding family member 2): S26
- PPP1R13L (protein phosphatase 1 regulatory subunit 13 like): S567
- KHSRP (KH-type splicing regulatory protein): S181
- CCDC124 (coiled-coil domain containing 124): S207
- FLII (FLII actin remodeling protein): S801
- USP47 (ubiquitin specific peptidase 47): S822
- PCM1 (pericentriolar material 1): T1557
- WBP11 (WW domain binding protein 11): S237
- SERBP1 (SERPINE1 mRNA binding protein 1): T255
- WNK1 (WNK lysine deficient protein kinase 1): S1014
- SEC16A (SEC16 homolog A, endoplasmic reticulum export factor): S391
- ENO1 (enolase 1): S263
- CKB (creatine kinase B): T35
- DYNC1I2 (dynein cytoplasmic 1 intermediate chain 2): T107
- TNS1 (tensin 1): T775
- TP53BP1 (tumor protein p53 binding protein 1): S380
- CEP44 (centrosomal protein 44): T346
- CLNS1A (chloride nucleotide-sensitive channel 1A): T223
- Q9H3K6: T76
- DNPH1 (2'-deoxynucleoside 5'-phosphate N-hydrolase 1): S169
- SGTA (small glutamine rich tetratricopeptide repeat co-chaperone alpha): T81
- PSMA5 (proteasome 20S subunit alpha 5): S56
- CTPS1 (CTP synthase 1): S574
- UGDH (UDP-glucose 6-dehydrogenase): T88
- FSCN1 (fascin actin-bundling protein 1): S127
- CNOT12 (CCR4-NOT transcription complex subunit 12): S712; S1385; S504
- TACC2 (transforming acidic coiled-coil containing protein 2): S590
- UCHL3 (ubiquitin C-terminal hydrolase L3): S130
- ATXN2L (ataxin 2 like): S111; S424
- MAPK1IP1L (mitogen-activated protein kinase 1 interacting protein 1 like): S15
- LASP1 (LIM and SH3 protein 1): T104
- HUWE1 (HECT, UBA and WWE domain containing E3 ubiquitin protein ligase 1): T2889
- NDRG3 (NDRG family member 3): S272
- MTRR (5-methyltetrahydrofolate-homocysteine methyltransferase reductase): S171
- MAPK10 (mitogen-activated protein kinase 10): S217; T216; T221; T226
- DDX20 (DEAD-box helicase 20): T705
- AFAP1 (actin filament associated protein 1): S264; S265
- CTTN (cortactin): S417; S418
- PYM1 (PYM1 exon junction complex associated factor): S6
- CAMSAP2 (calmodulin regulated spectrin associated protein family member 2): S1294
- RPRD2 (regulation of nuclear pre-mRNA domain containing 2): T686
- SKIC2 (SKI2 subunit of superkiller complex): S245
- ARHGEF11 (Rho guanine nucleotide exchange factor 11): S1492
- CCNB2 (cyclin B2): S392
- SHMT2 (serine hydroxymethyltransferase 2): S396; T399
- MLF2 (myeloid leukemia factor 2): S238
- TRAP1 (TNF receptor associated protein 1): S515
- NSUN2 (NOP2/Sun RNA methyltransferase 2): S716
- EIF2S1 (eukaryotic translation initiation factor 2 subunit alpha): T279
- TRIP10 (thyroid hormone receptor interactor 10): T302
- KIF1B (kinesin family member 1B): T601
- PSMD3 (proteasome 26S subunit, non-ATPase 3): S430
- HGH1 (HGH1 cochaperone): T388
- WDR44 (WD repeat domain 44): S96
- DYNC1LI1 (dynein cytoplasmic 1 light intermediate chain 1): S516; T513
- TOM1L1 (target of myb1 like 1 membrane trafficking protein): S321
- TXLNG (taxilin gamma): S97
- IGF2BP2 (insulin like growth factor 2 mRNA binding protein 2): S99
- WAPL (WAPL cohesin release factor): T388
- ATF2 (activating transcription factor 2): T69; T71
- AHNAK (AHNAK nucleoprotein): S41; S216; T4564
- RPS27 (ribosomal protein S27): S11
- CIAPIN1 (cytokine induced apoptosis inhibitor 1): T123
- CCDC86 (coiled-coil domain containing 86): S80
- PXN (paxillin): S106
- EPRS1 (glutamyl-prolyl-tRNA synthetase 1): S883; S886; T737
- TAF7 (TATA-box binding protein associated factor 7): S201
- GORASP2 (golgi reassembly stacking protein 2): S368
- GTF2I (general transcription factor IIi): S210
- TSC22D3 (TSC22 domain family member 3): S42
- VASP (vasodilator stimulated phosphoprotein): T335
- HNRNPD (heterogeneous nuclear ribonucleoprotein D): S190; T193
- PCNP (PEST proteolytic signal containing nuclear protein): T141
- OSBP (oxysterol binding protein): T332
- FAM120A (family with sequence similarity 120 member A): T945
- NAPRT (nicotinate phosphoribosyltransferase): S500
- YAP1 (Yes1 associated transcriptional regulator): S313; T119
- UBR4 (ubiquitin protein ligase E3 component n-recognin 4): S178
- JPT2 (Jupiter microtubule associated homolog 2): S75; S97
- ATF7 (activating transcription factor 7): T51; T53
- RPS20 (ribosomal protein S20): T6
- MTDH (metadherin): T143
- MSH6 (mutS homolog 6): S292
- PAFAH1B3 (platelet activating factor acetylhydrolase 1b catalytic subunit 3): T12
- RRM1 (ribonucleotide reductase catalytic subunit M1): S559
- GIT1 (GIT ArfGAP 1): S362
- MAP4 (microtubule associated protein 4): S507
- NASP (nuclear autoantigenic sperm protein): T326
- CAPZB (capping actin protein of muscle Z-line subunit beta): S207
- TRAFD1 (TRAF-type zinc finger domain containing 1): S327
- DCTN1 (dynactin subunit 1): T91
- BBLN (bublin coiled coil protein): S82
- KLC4 (kinesin light chain 4): S383

Kinase: MAPK10.JNK3 (mitogen-activated protein kinase 10)
